NONHSAG030085
Homo sapiens, miEAA, NPInter mature

microRNAs (5):
- hsa-miR-582-3p
- hsa-miR-374a-3p
- hsa-miR-136-3p
- hsa-miR-431-5p
- hsa-miR-374b-3p
